# negative regulation of nodal signaling pathway involved in determination of lateral mesoderm left/right asymmetry

Organism: Mus musculus
Source: miEAA, miRPathDB GO Biological process mature

microRNAs (2):
- mmu-miR-133a-3p
- mmu-miR-133b-3p
